# REPS2

Organism: Homo sapiens
Source: miEAA, miRTarBase mature

microRNAs (11):
hsa-miR-24-3p, hsa-miR-335-5p, hsa-miR-383-3p, hsa-miR-4284, hsa-miR-4727-5p, hsa-miR-4769-3p, hsa-miR-519d-5p, hsa-miR-675-5p, hsa-miR-6780a-3p, hsa-miR-6817-5p, hsa-miR-7977
